Organism: Homo sapiens
Source: miEAA, GO Annotations indirect mature

microRNAs (50):
- hsa-miR-6127
- hsa-miR-4739
- hsa-miR-130b-3p
- hsa-miR-139-3p
- hsa-miR-1321
- hsa-miR-636
- hsa-miR-539-5p
- hsa-miR-4793-5p
- hsa-miR-4328
- hsa-miR-590-3p
- hsa-miR-4691-5p
- hsa-miR-4711-5p
- hsa-miR-4668-5p
- hsa-miR-15a-5p
- hsa-miR-133a-3p
- hsa-miR-6792-3p
- hsa-let-7b-5p
- hsa-miR-7112-3p
- hsa-miR-6758-5p
- hsa-miR-877-5p
- hsa-miR-4756-5p
- hsa-miR-6873-5p
- hsa-miR-331-3p
- hsa-miR-4251
- hsa-miR-26a-5p
- hsa-miR-4784
- hsa-miR-484
- hsa-miR-627-3p
- hsa-miR-3150b-3p
- hsa-miR-361-5p
- hsa-miR-4510
- hsa-miR-765
- hsa-miR-6505-5p
- hsa-miR-5196-3p
- hsa-miR-27b-3p
- hsa-miR-342-5p
- hsa-miR-4775
- hsa-miR-6794-3p
- hsa-miR-92b-3p
- hsa-miR-3198
- hsa-miR-6130
- hsa-miR-106b-5p
- hsa-miR-10a-5p
- hsa-miR-6133
- hsa-miR-6129
- hsa-miR-6856-5p
- hsa-miR-7106-5p
- hsa-miR-3692-3p
- hsa-miR-10b-5p
- hsa-miR-548at-5p

microRNA set: oxidative phosphorylation uncoupler activity (GO:0017077)
